Compound: ML065
Species: Homo sapiens
Database: Probes & Drugs

Targets (8):
- HPGD (15-hydroxyprostaglandin dehydrogenase): biochemical pActivity 4.55
- TSHR (thyroid stimulating hormone receptor): biochemical pActivity 4.6
- L3MBTL1 (L3MBTL histone methyl-lysine binding protein 1): biochemical pActivity 4.4
- FFP: biochemical pActivity 4.25
- HSD17B10 (hydroxysteroid 17-beta dehydrogenase 10): biochemical pActivity 4.7
- FDHA: biochemical pActivity 4.94
- ALDH1A1 (aldehyde dehydrogenase 1 family member A1): biochemical pActivity 4.65
- KDM4E (lysine demethylase 4E): biochemical pActivity 4.5
